Organism: Homo sapiens
Source: MSigDB 2026.2.Hs, GO biological process

Members (112):
- FKBP6 (FKBP prolyl isomerase family member 6 (inactive))
- APOBEC3G (apolipoprotein B mRNA editing enzyme catalytic subunit 3G)
- PCBP1 (poly(rC) binding protein 1)
- TARBP2 (TARBP2 subunit of RISC loading complex)
- CXCR6 (C-X-C motif chemokine receptor 6)
- RAD23A (RAD23 nucleotide excision repair protein A)
- IFITM3 (interferon induced transmembrane protein 3)
- ADAR (adenosine deaminase RNA specific)
- FAM111A (FAM111 trypsin like peptidase A)
- LTF (lactotransferrin)
- PCBP3 (poly(rC) binding protein 3)
- APOBEC3A (apolipoprotein B mRNA editing enzyme catalytic subunit 3A)
- DDB1 (damage specific DNA binding protein 1)
- PPIH (peptidylprolyl isomerase H)
- FBXL2 (F-box and leucine rich repeat protein 2)
- ZNFX1 (zinc finger NFX1-type containing 1)
- PCBP2 (poly(rC) binding protein 2)
- OAS1 (2'-5'-oligoadenylate synthetase 1)
- HACD3 (3-hydroxyacyl-CoA dehydratase 3)
- TNF (tumor necrosis factor)
- NFIA (nuclear factor I A)
- APOBEC3F (apolipoprotein B mRNA editing enzyme catalytic subunit 3F)
- MIR222 (microRNA 222)
- PKN2 (protein kinase N2)
- PPIE (peptidylprolyl isomerase E)
- OAS2 (2'-5'-oligoadenylate synthetase 2)
- ZBED1 (zinc finger BED-type containing 1)
- VCP (valosin containing protein)
- IFIT5 (interferon induced protein with tetratricopeptide repeats 5)
- DDX56 (DEAD-box helicase 56)
- GBP7 (guanylate binding protein 7)
- SRPK1 (SRSF protein kinase 1)
- CD28 (CD28 molecule)
- LAMTOR5 (late endosomal/lysosomal adaptor, MAPK and MTOR activator 5)
- CCL2 (C-C motif chemokine ligand 2)
- PHB1 (prohibitin 1)
- TRIM6 (tripartite motif containing 6)
- CD209 (CD209 molecule)
- ISG15 (ISG15 ubiquitin like modifier)
- CTBP2 (C-terminal binding protein 2)
- IFITM1 (interferon induced transmembrane protein 1)
- TNIP1 (TNFAIP3 interacting protein 1)
- PDE12 (phosphodiesterase 12)
- ZC3H12A (zinc finger CCCH-type containing 12A)
- GRK2 (G protein-coupled receptor kinase 2)
- BCL2 (BCL2 apoptosis regulator)
- HMGA2 (high mobility group AT-hook 2)
- IFIH1 (interferon induced with helicase C domain 1)
- CNOT7 (CCR4-NOT transcription complex subunit 7)
- STAU1 (staufen double-stranded RNA binding protein 1)
- RSAD2 (radical S-adenosyl methionine domain containing 2)
- APOBEC3D (apolipoprotein B mRNA editing enzyme catalytic subunit 3D)
- MIR221 (microRNA 221)
- CTBP1 (C-terminal binding protein 1)
- MAVS (mitochondrial antiviral signaling protein)
- TMEM41B (transmembrane protein 41B)
- PPIA (peptidylprolyl isomerase A)
- PLSCR1 (phospholipid scramblase 1)
- EIF2AK4 (eukaryotic translation initiation factor 2 alpha kinase 4)
- IFNB1 (interferon beta 1)
- IFI16 (interferon gamma inducible protein 16)
- RNASEL (ribonuclease L)
- CCNK (cyclin K)
- CCL8 (C-C motif chemokine ligand 8)
- ZC3HAV1 (zinc finger CCCH-type containing, antiviral 1)
- VAPA (VAMP associated protein A)
- BTBD17 (BTB domain containing 17)
- APOBEC3C (apolipoprotein B mRNA editing enzyme catalytic subunit 3C)
- BANF1 (barrier to autointegration nuclear assembly factor 1)
- APOBEC3H (apolipoprotein B mRNA editing enzyme catalytic subunit 3H)
- GAS6 (growth arrest specific 6)
- IFITM2 (interferon induced transmembrane protein 2)
- LARP1 (La ribonucleoprotein 1, translational regulator)
- OAS3 (2'-5'-oligoadenylate synthetase 3)
- NOTCH1 (notch receptor 1)
- TMEM39A (transmembrane protein 39A)
- IFNL3 (interferon lambda 3)
- ILF3 (interleukin enhancer binding factor 3)
- SLPI (secretory leukocyte peptidase inhibitor)
- BST2 (bone marrow stromal cell antigen 2)
- FMR1 (fragile X messenger ribonucleoprotein 1)
- DEK (DEK proto-oncogene)
- SMC6 (structural maintenance of chromosomes 6)
- TOP2A (DNA topoisomerase II alpha)
- ZNRD2 (zinc ribbon domain containing 2)
- CXCL8 (C-X-C motif chemokine ligand 8)
- APOBEC3B (apolipoprotein B mRNA editing enzyme catalytic subunit 3B)
- ADARB1 (adenosine deaminase RNA specific B1)
- VAPB (VAMP associated protein B and C)
- AICDA (activation induced cytidine deaminase)
- N4BP1 (NEDD4 binding protein 1)
- PABPC1 (poly(A) binding protein cytoplasmic 1)
- EIF2AK2 (eukaryotic translation initiation factor 2 alpha kinase 2)
- SMARCB1 (SWI/SNF related BAF chromatin remodeling complex subunit B1)
- ISG20 (interferon stimulated exonuclease gene 20)
- CLEC4M (C-type lectin domain family 4 member M)
- TOP2B (DNA topoisomerase II beta)
- DDX3X (DEAD-box helicase 3 X-linked)
- SRPK2 (SRSF protein kinase 2)
- PPID (peptidylprolyl isomerase D)
- PROX1 (prospero homeobox 1)
- MX1 (MX dynamin like GTPase 1)
- SMC5 (structural maintenance of chromosomes 5)
- NR5A2 (nuclear receptor subfamily 5 group A member 2)
- PRKN (parkin RBR E3 ubiquitin protein ligase)
- CCL5 (C-C motif chemokine ligand 5)
- IFIT1 (interferon induced protein with tetratricopeptide repeats 1)
- SHFL (shiftless antiviral inhibitor of ribosomal frameshifting)
- INPP5K (inositol polyphosphate-5-phosphatase K)
- DDX5 (DEAD-box helicase 5)
- PPP1R15A (protein phosphatase 1 regulatory subunit 15A)
- OASL (2'-5'-oligoadenylate synthetase like)

Gene set: GOBP_VIRAL_GENOME_REPLICATION
viral genome replication
Exact source: GO:0019079
